Organism: Gallus gallus
Source: Gene Ontology annotations
Aspect: cellular component
Evidence codes: IBA biological aspect of ancestor; IDA direct assay; IEA electronic annotation

Genes annotated directly (3):
- LOC107049018 (uncharacterized LOC107049018): part of, IBA
- FANCI (Fanconi anemia complementation group I): part of, IDA PMID:18931676
- CENPX (centromere protein X): part of, IBA

Genes annotated directly: part of, IEA; IBA (7):
- FAAP24 (Fanconi anemia core complex associated protein 24)
- FANCA (Fanconi anemia complementation group A)
- FANCB (Fanconi anemia complementation group B)
- FANCC (Fanconi anemia complementation group C)
- FANCE (Fanconi anemia complementation group E)
- FANCF (Fanconi anemia, complementation group F)
- FANCG (Fanconi anemia complementation group G)

Genes annotated directly: part of, IEA (4):
FANCM, FANCL, FAAP100, CENPS

GO term: Fanconi anaemia nuclear complex
A protein complex composed of the Fanconi anaemia (FA) proteins including A, C, E, G and F (FANCA-F). Functions in the activation of the downstream protein FANCD2 by monoubiquitylation, and is essential for protection against chromosome breakage.
Identifier: GO:0043240
Synonyms: FA complex; FA core complex; FA nuclear complex; Fanconi anaemia complex
Parent terms: is a nuclear protein-containing complex
